KLF12 (KLF transcription factor 12)
Homo sapiens, RegNetwork

Targets (501):
KLC2, MARCKSL1, SNORD97, ASIC4, CD63, SHISA8, ATP1A4, TACC3, ATF7IP, RUSF1, RAP2C, UBXN11, ZNF609, IL18BP, MIR128-2, RNF43, DGCR5, RNF44, IP6K1, LOC100129083, FTSJ1, PBX3, MIR4253, SLC3A2, TUBB2B,
RDH16, EFNA5, ZNF513, VSIG2, THAP11, PDE4D, OR6B1, KLK13, ZFYVE21, RAMP1, NUDT10, SNORA41, GLMP, APBB1, FBXO9, FLJ12825, OR51G2, MIR4783, MIR324, RPS27, LINC01940, TRAK1, LONRF1, VWA1, LYST,
FGF8, MCHR1, SLC6A9, SNHG28, SCARNA21, MYL3, SGSM2, MGAT4EP, CER1, FBXL15, SFXN3, DCP1A, GABRA3, KANK2, TRAM1, MROH6, TRIM33, ZMYND10, SMAP2, TLX1NB, ATPAF1, CHMP2B, LDB1, SPRED3, MYRF,
ZBTB22, AGA, STRN, ADGRG1, MIR192, TAGLN2, CNP, IMP3, FAM234B, TAPBP, PCDH9, EIF5A, SMIM2-IT1, GPN2, STAC3, LIMK1, PRSS33, SP8, ZMYND12, ABRA, MYH10, PDGFRB, PLA2G3, RTN4, UPK1A-AS1,
CTBP1, UNC80, ITSN2, HNF1A, CKLF, PAK6, TP53, SLC28A2, CDC14A, BMP3, TEDC2, NFE2, UBTF, PFKL, HS3ST1, NTRK1, MAPT-IT1, MIR615, RNF208, ZCCHC24, FIBP, TPI1, BTBD9, BCAM, IQSEC1,
PLEKHG4, MID1, KRTAP11-1, ZNF215, HDGFL1, CEP95, ATP4A, SLC25A25-AS1, MIR194-2, TCOF1, LPP, ZDHHC15, GPS2, NXPH1, LIMS4, HOXA11-AS, EED, CNTROB, CCDC177, HIPK4, CHRM1, NEBL-AS1, PPP2CB, UQCRFS1, STAC2,
TBXAS1, B4GALT2, OBSL1, SETBP1, CAMTA2, TMEM151B, NALF1, MYRF-AS1, LPCAT2, NSL1, MPO, NHLH2, BAHD1, STX16-NPEPL1, MIR30A, GPR15, SH3KBP1, PHF24, FAM219A, CUL7, CEP76, TRPT1, PTCHD1, CYB561D2, RPL22,
CA9, SPNS2, SMIM22, PEX5, TUSC2, MIR3175, MATN4, RPSAP52, PNKD, FBXO22, RARA, CACNA2D3, ALDH4A1, UBN2, RASSF7, FAM131A, KLF13, PDE10A, SPRR4, TRMT112, MIR9-1HG, RNF220, MEA1, RAI1, SNORA62,
CCDC9B, JPH3, CPNE1, BTBD19, RXRB, NRXN2, MNMIP1, TNIP2, TFAP2A, KCNRG, FOXP4, TSPYL3, TUT1, ARID5B, SYPL2, TTC4, PRSS56, IKZF4, LIMS1, MIR9-2HG, PRKCD, COL5A1, SDR9C7, MEMO1, C1R,
PSMB8, BEND5, IGFALS, CCDC85B, CAMK2G, PIK3R3, TPSAB1, CARMIL3, JDP2, UTP18, MEF2C, AKIRIN1, PFDN2, MMP7, POLR2A, NUTF2, MIR4326, SCAMP3, PDCD2L, VARS1, DYRK1B, CREB3L2, CATSPERQ, PRL, CKAP4,
UBAC2, NXF1, ESRRG, ADAMTSL2, VIM, BSCL2, PAXX, SH3BP1, ATP6V0B, CHN2, HERC2P9, STAB1, ZNF652, LOXL1, SLC22A20P, SYNPO, C1orf54, JMJD1C, RNF24, PUM1, MIR662, CHRND, DNAH2, FZD10, LAX1,
PHC2, TAS2R38, DHRS9, ARL6IP4, TACC1, SLC35A4, TNPO2, MIR7-1, PPP2R5E, LOC100288748, BCLAF3, RPP25L, ACIN1, TMEM35A, EGFLAM, SERPINB2, PCDHGB3, MIR218-2, CLIC3, KRT4, MIR4492, PIK3R1, TPBGL, C2CD2, APOA2,
ATP6V1F, GALNT14, HOXC4, NLRC3, PCBP4, NR2C2AP, NRG1, IRF9, EDC4, OLR1, DHRS13, ATP5PD, KRT32, IRX4, LRRC20, CA7, KCNH6, ATL2, MFGE8, OR2D3, MIR4514, TPSD1, EFCAB14-AS1, TCF4, CTNNB1,
PRPH, FGF16, LIMS3-LOC440895, ZSWIM8-AS1, TYSND1, ADNP, SAXO4, MIR4529, CHRNA9, MSX2P1, SLC22A17, TMEM185A, MIR5584, PPIP5K1, PPP1R12C, GRAMD2A, GCC1, COL7A1, KIFC2, TMEM237, HDAC9, TEX2, SNORD51, DTD2, GLI1,
LIMS3, SHOC2, PSD, GRIK3, RUNX1T1, BHLHE22, LINC00602, OR4D1, HSD17B4, ADSS2, MIR4692, DAAM1, HOTAIRM1, MTA2, GTF3C2-AS1, NKRF, MGC15885, NEK6, SBF2, TUBD1, DMRT2, ADRA2B, AMOT, CHAD, TICRR,
PRDX4, CAMK2N1, NR3C2, STOML2, NDUFS4, MIR4498, SIGMAR1, BACE1, GFY, EMID1, PRSS2, RORA, STX8, ASAH2, PPM1N, TPSG1, ADAMTS4, KIAA0408, PLXND1, MIR3065, ENGASE, SOCS2, COL16A1, RHOG, TMEM198,
FTL, RTN4R, MIR3194, CSAD, ZFTRAF1, ZNF536, FOXN3, TPSB2, SELENOT, TSSK4, DNMT3A, RSPH9, MIR1282, FAM180A, HTRA2, WDR81, BRS3, CALD1, CD101, NFKB1, OR4C12, MAN1C1, PCYOX1L, CTDNEP1, TSTD1,
SPI1, HOXC5, IRAG1, RILP, MYBPH, FANCF, CYB561D1, CKLF-CMTM1, COL6A5, ZMAT2, ADRB3, OTX1, DDN, PCSK6, MIR3936HG, DMBX1, NFATC2, EHMT2, C17orf107, LFNG, SELENOS, IGSF8, RTKN, NUDT11, EIF5,
L3MBTL3, MIR33B, ACSS3, SLC6A5, ARHGAP32, POF1B, MIR3196, GRIN3A, KCNMB2, PPP4R3A, CDK5, MZF1-AS1, PYCR3, OXR1, UQCC5, NAPRT, NBEA, MOGAT3, SERPINF1, GPD2, KIAA1191, FERMT3, SUPT4H1, DOC2B, GADD45A,
GZMK, RECQL4, GRXCR1, WNT5A, MIR505, LRRN4CL, USP19, SPECC1, HHIPL1, RRP36, THBD, LGALS4, NSMCE3, CCN1, RTL5, OR5D18, NF1P2, BCDIN3D-AS1, STX16, SYNGAP1, ARHGAP6, LOC100507472, WDR49, TRPM3, EFNB1,
ZRANB2
